# positive regulation of angiogenesis

Organism: Macaca mulatta
Source: Gene Ontology annotations
Aspect: biological process
Evidence codes: IBA biological aspect of ancestor; IEA electronic annotation; ISS sequence or structural similarity

Any process that activates or increases angiogenesis.

Genes annotated directly (3):
- TIE1 (tyrosine kinase with immunoglobulin like and EGF like domains 1): involved in, IBA
- RAMP2 (receptor activity modifying protein 2): involved in, ISS
- GATA2 (GATA binding protein 2): involved in, IBA

Genes annotated directly: involved in, IEA (77):
AGO2, AKT3, ANGPT4, ANGPTL3, ANXA3, BRCA1, BTG1, C3, C3AR1, C5, C5AR1, CCBE1, CCL11, CCR3, CD40, CDH5, CTNNB1, CXCL8, CYP1B1, ECM1, EMC10, EMP2, EPHA1, ETS1, F3,
FGF1, FGF18, FLT1, GAB1, GATA4, GATA6, GDF2, GREM1, GRN, HIF1A, HIPK2, HK2, HMOX1, HSPB1, HSPB6, IL1A, IL1B, ISL1, ITGAD, ITGB1, ITGB8, JUP, MTDH, NINJ1, NODAL,
NOS3, PAK4, PDPK1, PIK3R6, PLCG1, PRKCA, PRKCB, PRKD1, PRKD2, PTK2B, RRAS, SERPINE1, SFRP2, SIRT1, SMOC2, SP1, SPHK1, THBS1, TLR3, TMIGD2, VEGFA, VEGFC, WNK1, WNT5A, XBP1,
ZC3H12A, ZNF304

Genes annotated directly: involved in, IBA; IEA (7):
EMILIN2 KDR RAPGEF3 EMILIN1 LRG1 MYDGF TEK

Genes annotated directly: involved in, IEA; ISS (6):
CD34, HYAL1, PTGIS, APLNR, CHI3L1, CHRNA7

Further genes annotated to more specific terms (20):
A0A1D5R8D2 ABL1 BMPER CLIC3 DLL1 DSG2 FGF2 FOXC2 FUT1 IL10 ITGA5 JAK1 JCAD JMJD8 KLF4 MDK SIRT6 SMAD1 TGM2 TNN

Identifier: GO:0045766
Synonyms: up regulation of angiogenesis; up-regulation of angiogenesis; upregulation of angiogenesis
Parent terms: is a regulation of angiogenesis; is a positive regulation of vasculature development
Regulates: positively regulates angiogenesis
Child terms with annotated genes: positive regulation of vascular wound healing (3); positive regulation of sprouting angiogenesis (19); positive regulation of blood vessel branching (5)
